Organism: Caenorhabditis elegans
Source: Alliance of Genome Resources disease annotations
Evidence codes: IEA electronic annotation

Associated genes (1):
- fic-1 (Protein adenylyltransferase fic-1): implicated via orthology, IEA based on FICD (Hsa)

Disease: hereditary spastic paraplegia 92
A hereditary spastic paraplegia that has material basis in homozygous or compound heterozygous mutation in the FICD gene on chromosome 12q23.
Identifier: DOID:0070644
Synonyms: autosomal recessive spastic paraplegia 92; SPG92
Parent terms: is a autosomal recessive disease; is a hereditary spastic paraplegia
